Tcf7 (transcription factor 7, T cell specific)
Mus musculus, TFLink, small-scale evidence

Targets (3):
- Cd4 (CD4 antigen): chromatin immunoprecipitation assay, inferred by curator [GTRD, TRRUST]; PMID 27924024, 24836425, 29087512, 16585583
- Runx2 (runt related transcription factor 2): chromatin immunoprecipitation assay, inferred by curator [GTRD, TRRUST]; PMID 29087512, 27924024, 16043491
- Bcl2l1 (BCL2-like 1): chromatin immunoprecipitation assay, inferred by curator [GTRD, TRRUST]; PMID 16339534, 29087512, 27924024
